Organism: Homo sapiens
Source: Enrichr library Virus-Host PPI P-HIPSTer 2020
Set type: human proteins that interact, or are predicted to interact, with a virus or viral protein
Resource: http://phipster.org/

Genes (33):
APP, ATM, BAG3, BRCA1, CDK2, CSNK2A1, ELAVL1, FN1, GRB2, GSK3B, NPM1, PARP1, RAD23B, SFN, SIRT1, SQSTM1, SRC, STAT1, STAT3, TAP2, TARS1, TERF1, TERF2, TK1, TRIM28,
VCAM1, VCP, YWHAB, YWHAE, YWHAG, YWHAH, YWHAQ, YWHAZ

Gene list: Human papillomavirus 172 E1
